Organism: Saccharomyces cerevisiae S288C
Source: Saccharomyces Genome Database phenotype annotations

Genes whose perturbation gives this phenotype (1):
- PEF1 (Pef1p): null, classical genetics

Phenotype: resistance to chemicals: decreased (perfluorononanoic acid)
Parent terms: is a resistance to chemicals: decreased
